PARP11 (Homo sapiens): relations recorded in curated interaction databases

PARP11 interacts with ADRB2 (IntAct) [PMID 32814053]; CHAT (IntAct) [PMID 32814053]; CTNNB1 (BioGRID) [PMID 30323974]; DCAF11 (IntAct/BioGRID) [PMID 19615732]; DMWD (IntAct) [PMID 32814053]; DTX3 (IntAct/BioGRID) [PMID 32296183]; FGFR3 (IntAct) [PMID 32814053]; GRIN2C (IntAct) [PMID 32814053]; GRN (IntAct) [PMID 32814053]; GSN (IntAct) [PMID 32814053]; GTPBP3 (IntAct/BioGRID/HPRD) [PMID 16189514, 32296183]; HOOK2 (IntAct/BioGRID) [PMID 32296183]; JPH3 (IntAct) [PMID 32814053]; KIF1B (IntAct) [PMID 32814053]; LHX3 (IntAct/BioGRID) [PMID 32296183]; LHX4 (IntAct/BioGRID) [PMID 32296183]; LYZ (IntAct/BioGRID) [PMID 19615732]; MAPK12 (IntAct/BioGRID) [PMID 26186194, 28514442, 33961781]; MDFI (IntAct/BioGRID) [PMID 25416956]; NUP98 (BioGRID) [PMID 17353931]; OTUD4 (BioGRID) [PMID 19615732]; PRKN (IntAct) [PMID 32814053]; RNF11 (IntAct) [PMID 32814053]; RNF114 (IntAct/BioGRID) [PMID 19615732, 26186194, 28514442, 33961781]; RNF166 (IntAct/BioGRID) [PMID 26186194, 28514442, 33961781].
PARP11 interacts with SNCA (IntAct) [PMID 32814053]; SPRED1 (IntAct) [PMID 32814053]; TARDBP (IntAct) [PMID 32814053]; TRIP13 (IntAct/BioGRID) [PMID 19060904]; TSC1 (IntAct) [PMID 32814053].